Organism: Homo sapiens
Source: Gene Ontology annotations
Aspect: molecular function
Evidence codes: IBA biological aspect of ancestor; IDA direct assay; IEA electronic annotation; TAS traceable author statement

Genes annotated directly (19):
- TBCB (tubulin folding cofactor B): enables, IBA
- KNSTRN (kinetochore localized astrin (SPAG5) binding protein): enables, IDA PMID:26242911
- CLIP1 (CAP-Gly domain containing linker protein 1): enables, IDA PMID:12433698; IBA
- CLIP4 (CAP-Gly domain containing linker protein family member 4): enables, IBA
- CLIP3 (CAP-Gly domain containing linker protein 3): enables, IBA
- CLIP2 (CAP-Gly domain containing linker protein 2): enables, IBA; IEA
- CLASP2 (cytoplasmic linker associated protein 2): enables, IDA PMID:11290329; IDA PMID:19632184; IEA
- DST (dystonin): enables, IDA PMID:19632184
- APC (APC regulator of Wnt signaling pathway): enables, IDA PMID:19632184
- STIM1 (stromal interaction molecule 1): enables, IDA PMID:19632184
- KIF2C (kinesin family member 2C): enables, IDA PMID:19632184
- MAPRE2: enables, IBA; IEA
- TTBK2 (tau tubulin kinase 2): enables, TAS PMID:26323690
- KIF18A (kinesin family member 18A): enables, IDA PMID:17346968
- MAPRE1: enables, IDA PMID:15631994; IDA PMID:19632184; IDA PMID:23001180; IDA PMID:34608293; 2 more
- NUMA1 (nuclear mitotic apparatus protein 1): enables, IDA PMID:26765568
- CKAP5 (cytoskeleton associated protein 5): enables, IEA
- CLASP1 (cytoplasmic linker associated protein 1): enables, IDA PMID:12837247; IEA
- MAPRE3: enables, IBA; IEA

GO term: microtubule plus-end binding
Binding to the plus end of a microtubule.
Identifier: GO:0051010
Parent terms: is a microtubule binding
